Organism: Homo sapiens
Source: Harmonizome dataset GO Biological Process Annotations 2023
Set type: biological process
Association: gene-biological process associations from curated gene annotations
Measurement: association by literature curation

Genes (8):
CCDC66 CCDC88A CROCC DRC4 ENTR1 GDI2 GSK3B LZTFL1

Gene list: regulation of protein localization to cilium
Any process that modulates the frequency, rate or extent of protein localization to cilium. (Gene Ontology, GO_1903564)
Link: http://amigo.geneontology.org/amigo/term/GO_1903564
